multiple mitochondrial dysfunctions syndrome 7
Saccharomyces cerevisiae S288C, Alliance of Genome Resources disease annotations

A multiple mitochondrial dysfunctions syndrome characterized by a clinical spectrum ranging from neonatal fatal glycine encephalopathy to an attenuated phenotype of developmental delay, behavioral problems, limited epilepsy, and variable movement problems that has material basis in homozygous or compound heterozygous mutation in the GCSH gene on chromosome 16q23.

Identifier: DOID:0070733
Synonyms: GCSH-related condition; MMDS7
Parent terms: is a autosomal recessive disease; is a multiple mitochondrial dysfunctions syndrome
Evidence codes: IEA electronic annotation

Associated genes (1):
- GCV3 (glycine decarboxylase subunit H): implicated via orthology, IEA based on GCSH (Hsa)
